# tongue morphogenesis

Organism: Homo sapiens
Source: miEAA, miRPathDB GO Biological process mature

microRNAs (2):
hsa-miR-7849-3p hsa-miR-885-5p
